# cell cycle phase transition

Organism: Danio rerio
Source: Gene Ontology annotations
Aspect: biological process
Evidence codes: ISS sequence or structural similarity

The cell cycle process by which a cell commits to entering the next cell cycle phase.

Genes annotated directly (1):
- tipin (timeless interacting protein): involved in, ISS

Further genes annotated to more specific terms (39):
anapc1, anapc2, brsk2b, cacul1, ccna1, ccnb1l, ccnd1, ccne1, ccnf, ccni2, ccnjl, ccnp, cdc25b, cdc25d, cdk10, cdk14, cdk6, chmp2a, chmp4ba, chmp7, cks2, clasp2, ensaa, fbxl15, fbxo43,
gpr132a, gpr132b, kdm8, lats2, mastl, meis1b, ndc80, phf8, ppp2r2d, skp2, spast, ticrr, ube2s, usp37

Identifier: GO:0044770
Synonyms: cell cycle transition
Parent terms: is a cell cycle process
Child terms with annotated genes: meiotic cell cycle phase transition (1); mitotic cell cycle phase transition (38); metaphase/anaphase transition of cell cycle (2); cell cycle G2/M phase transition (12); cell cycle G1/S phase transition (16)
